Organism: Drosophila melanogaster
Source: FlyEnrichr library GO Cellular Component 2018
Set type: genes annotated to a Gene Ontology cellular component

Genes (14):
- CG15306 (uncharacterized protein)
- CG18190 (uncharacterized protein)
- CG2955 (uncharacterized protein)
- CG32371 (uncharacterized protein)
- chb (chromosome bows)
- CLIP-190 (Cytoplasmic linker protein 190)
- Eb1 (Eb1)
- Kank (kank)
- Khc (Kinesin heavy chain)
- Khc-73 (Kinesin heavy chain 73)
- msps (mini spindles)
- Mst27D (Male specific transcript 27D)
- Patronin (patronin)
- shot (short stop)

Gene list: microtubule end (GO:1990752)
